# OPI1 (transcriptional regulator OPI1)

Organism: Saccharomyces cerevisiae
Source: TFLink, small-scale evidence

Targets (33):
- URA8 (CTP synthase URA8): tag visualisation by enzyme assay [Yeastract]; PMID 16034810, 24170807
- MSB2 (Msb2p): quantitative reverse transcription pcr [Yeastract]; PMID 24170807, 20333241
- OLE1 (stearoyl-CoA 9-desaturase): array technology/partial DNA sequence identification by hybridization,tag visualisation by enzyme assay [Yeastract]; PMID 16034810, 20385592, 24170807
- OPI3 (bifunctional phosphatidyl-N-methylethanolamine N-methyltransferase/phosphatidyl-N-dimethylethanolamine N-methyltransferase): array technology/partial DNA sequence identification by hybridization,northern blot,quantitative reverse transcription pcr [Yeastract]; PMID 8614637, 18842580, 20385592, 21900497, 28366644, 15611057 and 2 more
- ITR1 (myo-inositol transporter ITR1): array technology/partial DNA sequence identification by hybridization,chromatin immunoprecipitation array,northern blot [Yeastract]; PMID 18842580, 15343339, 20385592, 21900497, 15611057, 24170807 and 1 more
- GPD2 (glycerol-3-phosphate dehydrogenase (NAD(+)) GPD2): tag visualisation by enzyme assay [Yeastract]; PMID 16034810, 24170807
- DPP1 (bifunctional diacylglycerol diphosphate phosphatase/phosphatidate phosphatase): tag visualisation by enzyme assay [Yeastract]; PMID 11016943, 24170807
- INO2 (Ino2p): array technology/partial DNA sequence identification by hybridization,northern blot,quantitative reverse transcription pcr [Yeastract]; PMID 24456840, 18842580, 20385592, 24170807, 11251853
- RSF1 (Rsf1p): array technology/partial DNA sequence identification by hybridization,tag visualisation by enzyme assay [Yeastract]; PMID 16034810, 20385592, 21900497, 24170807
- TDH2 (glyceraldehyde-3-phosphate dehydrogenase (phosphorylating) TDH2): tag visualisation by enzyme assay [Yeastract]; PMID 16034810, 24170807
- FAS2 (trifunctional fatty acid synthase subunit FAS2): array technology/partial DNA sequence identification by hybridization,chromatin immunoprecipitation array,quantitative reverse transcription pcr [Yeastract]; PMID 15343339, 20385592, 24170807, 27344573
- PSD1 (phosphatidylserine decarboxylase 1): array technology/partial DNA sequence identification by hybridization,quantitative reverse transcription pcr [Yeastract]; PMID 28366644, 15611057, 24170807
- FAR8 (Far8p): tag visualisation by enzyme assay [Yeastract]; PMID 16034810, 24170807
- CKI1 (bifunctional choline kinase/ethanolamine kinase CKI1): array technology/partial DNA sequence identification by hybridization,tag visualisation by enzyme assay [Yeastract]; PMID 18842580, 20385592, 18276583, 24170807
- FLO11 (Flo11p): northern blot,quantitative reverse transcription pcr [Yeastract]; PMID 16896211, 24170807, 20333241
- ERG20 (bifunctional (2E,6E)-farnesyl diphosphate synthase/dimethylallyltranstransferase): array technology/partial DNA sequence identification by hybridization,tag visualisation by enzyme assay [Yeastract]; PMID 18842580, 16034810, 20385592, 24170807
- PAH1 (phosphatidate phosphatase PAH1): tag visualisation by enzyme assay [Yeastract]; PMID 24170807, 24196957
- VHT1 (Vht1p): tag visualisation by enzyme assay [Yeastract]; PMID 16034810, 24170807
- INO1 (inositol-3-phosphate synthase INO1): array technology/partial DNA sequence identification by hybridization,chromatin immunoprecipitation assay,northern blot,quantitative reverse transcription pcr,reverse transcription pcr,tag visualisation by enzyme assay [Yeastract]; PMID 28175933, 22780918, 8614637, 18842580, 23737533, 20385592 and 7 more
- PMA1 (H(+)-exporting P2-type ATPase PMA1): tag visualisation by enzyme assay [Yeastract]; PMID 20798321, 24170807
- CHO1 (CDP-diacylglycerol-serine O-phosphatidyltransferase): array technology/partial DNA sequence identification by hybridization,northern blot,quantitative reverse transcription pcr [Yeastract]; PMID 8614637, 20385592, 21900497, 28366644, 15611057, 24170807 and 2 more
- EKI1 (bifunctional choline kinase/ethanolamine kinase EKI1): tag visualisation by enzyme assay [Yeastract]; PMID 24170807, 15201274
- SAH1 (adenosylhomocysteinase): array technology/partial DNA sequence identification by hybridization,quantitative reverse transcription pcr [Yeastract]; PMID 18842580, 28366644, 20385592, 24170807
- ACC1 (acetyl-CoA carboxylase ACC1): array technology/partial DNA sequence identification by hybridization,quantitative reverse transcription pcr [Yeastract]; PMID 20385592, 24170807, 27344573
- OPI1 (transcriptional regulator OPI1): array technology/partial DNA sequence identification by hybridization,tag visualisation by enzyme assay [Yeastract]; PMID 18842580, 24170807, 21900497, 10407264
- PGS1 (CDP-diacylglycerol--glycerol-3-phosphate 3-phosphatidyltransferase): tag visualisation by enzyme assay [Yeastract]; PMID 9799363, 24170807
- URA7 (CTP synthase URA7): tag visualisation by enzyme assay [Yeastract]; PMID 16034810, 24170807
- INO4 (Ino4p): array technology/partial DNA sequence identification by hybridization,quantitative reverse transcription pcr [Yeastract]; PMID 24170807, 20385592, 24456840
- GUT1 (glycerol kinase): tag visualisation by enzyme assay [Yeastract]; PMID 24170807, 10536147
- CHO2 (phosphatidylethanolamine N-methyltransferase): array technology/partial DNA sequence identification by hybridization,chromatin immunoprecipitation assay,northern blot,quantitative reverse transcription pcr [Yeastract]; PMID 8614637, 18842580, 20385592, 27743455, 28366644, 24170807 and 1 more
- HAC1 (transcription factor HAC1): reverse transcription pcr [Yeastract]; PMID 26887851, 24170807
- ARG4 (argininosuccinate lyase ARG4): array technology/partial DNA sequence identification by hybridization,tag visualisation by enzyme assay [Yeastract]; PMID 16034810, 20385592, 24170807
- YCK2 (serine/threonine protein kinase YCK2): array technology/partial DNA sequence identification by hybridization,tag visualisation by enzyme assay [Yeastract]; PMID 18842580, 20385592, 18276583, 24170807
